# osteonecrosis

Organism: Mus musculus
Source: Alliance of Genome Resources disease annotations
Evidence codes: IEA electronic annotation

An ischemic bone disease that results in necrosis located in bone.

Associated genes (28):
- Col1a1 (collagen, type I, alpha 1): implicated via orthology, IEA based on COL1A1 (Hsa)
- Tfpi (tissue factor pathway inhibitor): implicated via orthology, IEA based on TFPI (Hsa) | marker via orthology, IEA based on Tfpi (Rno)
- Abcb1a (ATP-binding cassette, sub-family B member 1A): implicated via orthology, IEA based on ABCB1 (Hsa)
- Mia (MIA SH3 domain containing): marker via orthology, IEA based on Mia (Rno)
- Abcb1b (ATP-binding cassette, sub-family B member 1B): implicated via orthology, IEA based on ABCB1 (Hsa)
- Gstm1 (glutathione S-transferase, mu 1): implicated via orthology, IEA based on GSTM1 (Hsa)
- A2m (alpha-2-macroglobulin): marker via orthology, IEA based on A2m (Rno)
- Serpinc1 (serine (or cysteine) peptidase inhibitor, clade C (antithrombin), member 1): marker via orthology, IEA based on SERPINC1 (Hsa)
- Hif1a (hypoxia inducible factor 1, alpha subunit): marker via orthology, IEA based on Hif1a (Rno)
- Plg (plasminogen): marker via orthology, IEA based on PLG (Hsa)
- Il23r (interleukin 23 receptor): implicated via orthology, IEA based on IL23R (Hsa)
- Gstm2 (glutathione S-transferase, mu 2): implicated via orthology, IEA based on GSTM1 (Hsa)
- Plat (plasminogen activator, tissue): implicated via orthology, IEA based on PLAT (Hsa)
- F2 (coagulation factor II): implicated via orthology, IEA based on F2 (Hsa)
- Vwf (Von Willebrand factor): marker via orthology, IEA based on VWF (Hsa)
- Lrp5 (low density lipoprotein receptor-related protein 5): marker via orthology, IEA based on Lrp5 (Rno)
- Gstm3 (glutathione S-transferase, mu 3): implicated via orthology, IEA based on GSTM1 (Hsa)
- Nos3 (nitric oxide synthase 3, endothelial cell): implicated via orthology, IEA based on NOS3 (Hsa)
- Trpv4 (transient receptor potential cation channel, subfamily V, member 4): implicated via orthology, IEA based on TRPV4 (Hsa)
- Col2a1 (collagen, type II, alpha 1): marker via orthology, IEA based on Col2a1 (Rno) | implicated via orthology, IEA based on COL2A1 (Hsa)
- Proc (protein C): marker via orthology, IEA based on PROC (Hsa)
- F5 (coagulation factor V): implicated via orthology, IEA based on F5 (Hsa)
- Gstt1 (glutathione S-transferase, theta 1): implicated via orthology, IEA based on GSTT1 (Hsa)
- Runx2 (runt related transcription factor 2): implicated via orthology, IEA based on RUNX2 (Hsa)
- Gstm6 (glutathione S-transferase, mu 6): implicated via orthology, IEA based on GSTM1 (Hsa)
- Anxa2 (annexin A2): implicated via orthology, IEA based on ANXA2 (Hsa)
- Mthfr (methylenetetrahydrofolate reductase): implicated via orthology, IEA based on MTHFR (Hsa)
- Cat (catalase): implicated via orthology, IEA based on CAT (Hsa)

Identifier: DOID:10159
Synonyms: aseptic necrosis; aseptic necrosis of bone; avascular necrosis of bone; bone aseptic necrosis; bone avascular necrosis; bone necroses
Parent terms: is a ischemic bone disease; is a Necrosis
Child terms with annotated genes: Femur Head Necrosis (1)
